Gene list: MP:0012055 abnormal phrenic nerve innervation pattern to diaphragm
Species: Mus musculus
Database: Enrichr library MGI Mammalian Phenotype 2017
Set type: genes associated with a phenotype

Genes (9):
Chrng, Clip3, Clp1, Cpeb4, Ecel1, Lmnb1, Srrm4, Stac3, Unc5c
